# ADGRG1

Organism: Homo sapiens
Source: miEAA, miRTarBase mature

microRNAs (16):
- hsa-miR-4537
- hsa-miR-5588-3p
- hsa-miR-4300
- hsa-miR-2114-5p
- hsa-miR-3160-3p
- hsa-miR-6090
- hsa-miR-1236-5p
- hsa-miR-6726-5p
- hsa-miR-6827-5p
- hsa-miR-5591-5p
- hsa-miR-8077
- hsa-miR-544a
- hsa-miR-4765
- hsa-miR-98-5p
- hsa-let-7b-5p
- hsa-miR-920
